Phenotype: Peripheral neuropathy
Organism: Homo sapiens
Source: Human Phenotype Ontology gene annotations
Peripheral neuropathy is a general term for any disorder of the peripheral nervous system. The main clinical features used to classify peripheral neuropathy are distribution, type (mainly demyelinating versus mainly axonal), duration, and course.
Identifier: HP:0009830
Synonyms: Peripheral nerve damage; Peripheral neuritis
Parent terms: is a Abnormal peripheral nervous system physiology
Child terms with annotated genes: Sensory neuropathy (123); Polyneuropathy (75); Chronic sensorineural polyneuropathy (1); Peripheral axonal neuropathy (197); Acute episodes of neuropathic symptoms (4); Episodic peripheral neuropathy (1); Demyelinating peripheral neuropathy (69); Progressive peripheral neuropathy (5); Sensorimotor neuropathy (107); Motor polyneuropathy (33); Mixed demyelinating and axonal polyneuropathy (19); Mononeuropathy (2); Entrapment neuropathy (18)

Genes with this phenotype in their diseases (271):
- SMPD1: Chronic visceral acid sphingomyelinase deficiency (ORPHA:77293, occasional)
- PEX16: peroxisome biogenesis disorder 8B (OMIM:614877, 1/4)
- ITPR3: Charcot-Marie-Tooth disease, demyelinating, type 1J (OMIM:620111, 1/1)
- MT-ND6: Leber hereditary optic neuropathy (ORPHA:104, occasional); MELAS (ORPHA:550, frequent)
- ADA2: Sneddon syndrome (ORPHA:820, occasional); deficiency of adenosine deaminase 2 (OMIM:615688, 3/24)
- ERCC8: Cockayne syndrome type 3 (ORPHA:90324, frequent)
- MT-TF: MELAS (ORPHA:550, frequent)
- TARS1: Trichothiodystrophy (ORPHA:33364, occasional)
- MT-ND4L: Leber hereditary optic neuropathy (ORPHA:104, occasional)
- FA2H (fatty acid 2-hydroxylase): Fatty acid hydroxylase-associated neurodegeneration (ORPHA:329308, very rare)
- GJB1: Charcot-Marie-Tooth disease X-linked dominant 1 (OMIM:302800)
- TBC1D24: DOORS syndrome (ORPHA:79500, occasional)
- PSAP: metachromatic leukodystrophy due to saposin B deficiency (OMIM:249900, 1/1); Infantile Krabbe disease (ORPHA:206436, frequent)
- SCN10A: Primary erythromelalgia (ORPHA:90026, very frequent)
- ATP5F1E (ATP synthase F1 subunit epsilon): Isolated ATP synthase deficiency (ORPHA:254913, frequent); mitochondrial complex V (ATP synthase) deficiency, nuclear type 3 (OMIM:614053)
- NARS1: neurodevelopmental disorder with microcephaly, impaired language, and gait abnormalities (OMIM:619091, 5/17); neurodevelopmental disorder with microcephaly, impaired language, epilepsy, and gait abnormalities (OMIM:619092, 3/5)
- NOTCH3: cerebral arteriopathy, autosomal dominant, with subcortical infarcts and leukoencephalopathy, type 1 (OMIM:125310, occasional)
- KIF1A: neuropathy, hereditary sensory and autonomic, type 2A (OMIM:201300); neuropathy, hereditary sensory, type 2C (OMIM:614213)
- TDP1: Spinocerebellar ataxia with axonal neuropathy type 1 (ORPHA:94124, frequent)
- MT-ND4: Leber hereditary optic neuropathy (ORPHA:104, occasional); MELAS (ORPHA:550, frequent)
- GTF2E2: Trichothiodystrophy (ORPHA:33364, occasional)
- RNASEH1: progressive external ophthalmoplegia with mitochondrial DNA deletions, autosomal recessive 2 (OMIM:616479, 1/4)
- NAGLU: Charcot-Marie-Tooth disease axonal type 2V (OMIM:616491)
- AP1B1: MEDNIK syndrome (ORPHA:171851, very frequent)
- CYP27A1: cerebrotendinous xanthomatosis (OMIM:213700); Cerebrotendinous xanthomatosis (ORPHA:909, frequent)
- CCT5: Mutilating hereditary sensory neuropathy with spastic paraplegia (ORPHA:139578, very frequent)
- UNC13D: Familial hemophagocytic lymphohistiocytosis (ORPHA:540, occasional)
- NOTCH2: Hajdu-Cheney syndrome (ORPHA:955, occasional)
- MPC1: mitochondrial pyruvate carrier deficiency (OMIM:614741, occasional)
- PEX1: Deafness-enamel hypoplasia-nail defects syndrome (ORPHA:3220, occasional)
- CPOX: hereditary coproporphyria (OMIM:121300)
- BAG3: Charcot-Marie-Tooth disease axonal type 2JJ (OMIM:621095, 1/1)
- PNKP: Ataxia-oculomotor apraxia type 4 (ORPHA:459033, frequent); ataxia - oculomotor apraxia type 4 (OMIM:616267, 11/11)
- GTF2H5: Trichothiodystrophy (ORPHA:33364, occasional)
- MFN2: multiple symmetric lipomatosis (OMIM:151800, 2/2); Multiple symmetric lipomatosis (ORPHA:2398, frequent)
- POLG2: Autosomal dominant progressive external ophthalmoplegia (ORPHA:254892, occasional)
- SLC25A4: Autosomal dominant progressive external ophthalmoplegia (ORPHA:254892, occasional)
- BRD4 (bromodomain containing 4): Cornelia de Lange syndrome (ORPHA:199, occasional)
- NFU1 (NFU1 iron-sulfur cluster scaffold): hereditary spastic paraplegia 93 (OMIM:620938, 2/21)
- ATP5F1D (ATP synthase F1 subunit delta): Isolated ATP synthase deficiency (ORPHA:254913, frequent)
- RAB7A: Charcot-Marie-Tooth disease type 2B (OMIM:600882)
- GBE1: Adult polyglucosan body disease (ORPHA:206583, very frequent)
- GCLC: Glutamate-cysteine ligase deficiency (ORPHA:33574, very frequent)
- MT-TS1: MELAS (ORPHA:550, frequent)
- APTX (aprataxin): Ataxia-oculomotor apraxia type 1 (ORPHA:1168, very frequent)
- ATXN3: Machado-Joseph disease type 1 (ORPHA:276238, very frequent); Machado-Joseph disease type 2 (ORPHA:276241, frequent)
- TBC1D20: Micro syndrome (ORPHA:2510, occasional)
- TNFRSF1B: Sézary syndrome (ORPHA:3162, occasional)
- WFS1: Wolfram syndrome (ORPHA:3463, occasional)
- MTRFR: Autosomal recessive spastic paraplegia type 55 (ORPHA:320375, frequent)
- MT-ND1: Leber hereditary optic neuropathy (ORPHA:104, occasional); MELAS (ORPHA:550, frequent)
- GJB6: KID syndrome (ORPHA:477, very rare)
- NDC1: neurodevelopmental disorder with achalasia, polyneuropathy, and alacrima (OMIM:621328, 2/2)
- HDAC8 (histone deacetylase 8): Cornelia de Lange syndrome (ORPHA:199, occasional)
- ATXN8OS: spinocerebellar ataxia type 8 (OMIM:608768)
- MT-ND5: Leber hereditary optic neuropathy (ORPHA:104, occasional); MELAS (ORPHA:550, frequent)
- RAI1: Smith-Magenis syndrome (ORPHA:819, frequent); Smith-Magenis syndrome (OMIM:182290, frequent)
- MT-CO2: MELAS (ORPHA:550, frequent)
- MT-ATP6 (mitochondrially encoded ATP synthase 6): Isolated ATP synthase deficiency (ORPHA:254913, frequent); Leber hereditary optic neuropathy (ORPHA:104, occasional)
- SIL1: Marinesco-Sjögren syndrome (ORPHA:559, occasional)
- ERCC3: Trichothiodystrophy (ORPHA:33364, occasional); Xeroderma pigmentosum (ORPHA:910, occasional)
- CBLIF: Congenital intrinsic factor deficiency (ORPHA:332, occasional)
- SACS: Autosomal recessive spastic ataxia of Charlevoix-Saguenay (ORPHA:98, frequent)
- BORCS5: Infantile osteopetrosis with neuroaxonal dysplasia (ORPHA:85179, frequent)
- ATPAF2: Isolated ATP synthase deficiency (ORPHA:254913, frequent)
- CD28 (CD28 molecule): Sézary syndrome (ORPHA:3162, occasional)
- KIF1C: Autosomal spastic paraplegia type 58 (ORPHA:397946, very rare)
- MT-TK: Mitochondrial DNA-related cardiomyopathy and hearing loss (ORPHA:1349, occasional)
- SPTAN1: neuronopathy, distal hereditary motor, autosomal dominant 11 (OMIM:620528, 1/1)
- XPC: Xeroderma pigmentosum (ORPHA:910, occasional)
- HMBS: Acute intermittent porphyria (ORPHA:79276, frequent)
- INF2: Charcot-Marie-Tooth disease dominant intermediate E (OMIM:614455, 12/12)
- TTBK2: Spinocerebellar ataxia type 11 (ORPHA:98767, very rare)
- RAB18: Micro syndrome (ORPHA:2510, occasional)
- RMND1: combined oxidative phosphorylation defect type 11 (OMIM:614922, occasional)
- MAU2 (MAU2 sister chromatid cohesion factor): Cornelia de Lange syndrome (ORPHA:199, occasional)
- MARS1: Autosomal recessive spastic paraplegia type 70 (ORPHA:401835, frequent)
- ERCC2: Trichothiodystrophy (ORPHA:33364, occasional); Xeroderma pigmentosum (ORPHA:910, occasional); COFS syndrome (ORPHA:1466, occasional)
- DMXL2: developmental and epileptic encephalopathy, 81 (OMIM:618663, 5/5)
- TGM6: Spinocerebellar ataxia type 35 (ORPHA:276193)
- DYNC1H1: Charcot-Marie-Tooth disease axonal type 2O (OMIM:614228)
- NGF: hereditary sensory and autonomic neuropathy type 5 (OMIM:608654, 3/3)
- RAB3GAP1: Micro syndrome (ORPHA:2510, occasional)
- PRPS1: Severe phosphoribosylpyrophosphate synthetase superactivity (ORPHA:411543, occasional); X-linked Charcot-Marie-Tooth disease type 5 (ORPHA:99014, very frequent); Mild phosphoribosylpyrophosphate synthetase superactivity (ORPHA:411536); 3 more
- GUK1: mitochondrial DNA depletion syndrome-21 (OMIM:621071, 1/4)
- TIMMDC1: mitochondrial complex I deficiency, nuclear type 31 (OMIM:618251, 1/3)
- AP1S1 (adaptor related protein complex 1 subunit sigma 1): MEDNIK syndrome (OMIM:609313, 2/6); MEDNIK syndrome (ORPHA:171851, very frequent)
- SCO2: cardioencephalomyopathy, fatal infantile, due to cytochrome c oxidase deficiency 1 (OMIM:604377, 4/4)
- HADHB: mitochondrial trifunctional protein deficiency 2 (OMIM:620300, 7/13); Mitochondrial trifunctional protein deficiency (ORPHA:746, frequent)
- TPI1: triosephosphate isomerase deficiency (OMIM:615512)
- ERCC5: Xeroderma pigmentosum (ORPHA:910, occasional); COFS syndrome (ORPHA:1466, occasional)
- TFG: Autosomal recessive spastic paraplegia type 57 (ORPHA:431329, very frequent); hereditary motor and sensory neuropathy, Okinawa type (OMIM:604484)
- HSD3B7: Congenital bile acid synthesis defect type 1 (ORPHA:79301, occasional)
- PDE4D: Acrodysostosis (ORPHA:950, frequent)
- SPG21 (SPG21 abhydrolase domain containing, maspardin): mast syndrome (OMIM:248900, occasional)
- PDSS1: deafness-encephaloneuropathy-obesity-valvulopathy syndrome (OMIM:614651, 2/2)
- DNAJC3: juvenile-onset diabetes mellitus-central and peripheral neurodegeneration syndrome (OMIM:616192, 5/5)
- TWNK: Autosomal dominant progressive external ophthalmoplegia (ORPHA:254892, occasional)
- MYD88: Waldenström macroglobulinemia (ORPHA:33226, occasional)
- DCAF17: Woodhouse-Sakati syndrome (OMIM:241080, 1/2)
- CAPN1: autosomal recessive spastic paraplegia type 76 (OMIM:616907, 2/8); Autosomal recessive spastic paraplegia type 76 (ORPHA:488594, frequent)
- MYH14: MYH14-related peripheral neuropathy-myopathy-hoarseness-hearing loss syndrome (ORPHA:397744, frequent); peripheral neuropathy-myopathy-hoarseness-hearing loss syndrome (OMIM:614369)
- ATP5F1A: Isolated ATP synthase deficiency (ORPHA:254913, frequent)
- SURF1: Charcot-Marie-Tooth disease type 4K (OMIM:616684)
- POLR3A (RNA polymerase III subunit A): Tremor-ataxia-central hypomyelination syndrome (ORPHA:447896, occasional); leukodystrophy, hypomyelinating, 7, with or without oligodontia and/or hypogonadotropic hypogonadism (OMIM:607694, occasional)
- MTRR: Methylcobalamin deficiency type cblE (ORPHA:2169, occasional)
- WAS: Wiskott-Aldrich syndrome (ORPHA:906, occasional)
- NEFL: Charcot-Marie-Tooth disease dominant intermediate G (OMIM:617882, 1/6)
- ATXN8: spinocerebellar ataxia type 8 (OMIM:608768)
- DARS2: Charcot-Marie-tooth disease axonal type 2LL (OMIM:621485, 1/1)
- HLA-DPA1: Granulomatosis with polyangiitis (ORPHA:900, frequent)
- PLEKHG4 (pleckstrin homology and RhoGEF domain containing G4): Spinocerebellar ataxia type 4 (ORPHA:98765, occasional)
- RNU7-1: Aicardi-Goutieres syndrome 9 (OMIM:619487, 1/16)
- GCDH: Glutaryl-CoA dehydrogenase deficiency (ORPHA:25, very rare)
- OPA1: Behr syndrome (OMIM:210000, 4/4); optic atrophy with or without deafness, ophthalmoplegia, myopathy, ataxia, and neuropathy (OMIM:125250); Autosomal dominant optic atrophy plus syndrome (ORPHA:1215, occasional)
- MAG: hereditary spastic paraplegia 75 (OMIM:616680)
- HLA-DRB1 (major histocompatibility complex, class II, DR beta 1): Giant cell arteritis (ORPHA:397, occasional); Sarcoidosis (ORPHA:797, occasional)
- ABCD1: Adrenomyeloneuropathy (ORPHA:139399, frequent); X-linked cerebral adrenoleukodystrophy (ORPHA:139396, very frequent)
- AFG3L2 (AFG3 like matrix AAA peptidase subunit 2): optic atrophy 12 (OMIM:618977, 1/1)
- COX6A1: Charcot-Marie-Tooth disease recessive intermediate D (OMIM:616039)
- SGPL1: nephrotic syndrome 14 (OMIM:617575)
- XPA: Xeroderma pigmentosum (ORPHA:910, occasional)
- TOP3A: Autosomal recessive progressive external ophthalmoplegia (ORPHA:254886, frequent)
- HLA-B: Giant cell arteritis (ORPHA:397, occasional)
- BMP6 (bone morphogenetic protein 6): Symptomatic form of HFE-related hemochromatosis (ORPHA:465508, occasional)
- LIG3: Mitochondrial neurogastrointestinal encephalomyopathy (ORPHA:298, frequent)
- LETM1: neurodegeneration, childhood-onset, with multisystem involvement due to mitochondrial dysfunction (OMIM:620089, 3/9)
- REEP1: spinal muscular atrophy, distal, autosomal recessive, 6 (OMIM:620011, 1/1)
- SCYL1: Acute infantile liver failure-cerebellar ataxia-peripheral sensory motor neuropathy syndrome (ORPHA:466794, frequent)
- KCNJ11: DEND syndrome (ORPHA:79134, occasional)
- SNAP29: CEDNIK syndrome (OMIM:609528); CEDNIK syndrome (ORPHA:66631, frequent)
- ERBB3: visceral neuropathy, familial, 1, autosomal recessive (OMIM:243180, 1/3)
- CADM3: Charcot-Marie-Tooth disease, axonal, type 2FF (OMIM:619519, 4/4)
- ALAD: Porphyria due to ALA dehydratase deficiency (ORPHA:100924, frequent)
- RFC1: cerebellar ataxia with neuropathy and bilateral vestibular areflexia syndrome (OMIM:614575, 56/56)
- PHF6: Borjeson-Forssman-Lehmann syndrome (ORPHA:127, occasional)
- HARS1: autosomal dominant Charcot-Marie-Tooth disease type 2W (OMIM:616625)
- TYMP: Mitochondrial neurogastrointestinal encephalomyopathy (ORPHA:298, frequent); mitochondrial DNA depletion syndrome 1 (OMIM:603041, 34/34)
- IRF4: Whipple disease (ORPHA:3452, occasional)
- AARS1: developmental and epileptic encephalopathy, 29 (OMIM:616339); Trichothiodystrophy (ORPHA:33364, occasional)
- MTHFR (methylenetetrahydrofolate reductase): Homocystinuria due to methylene tetrahydrofolate reductase deficiency (ORPHA:395, frequent)
- LDB3: Late-onset distal myopathy, Markesbery-Griggs type (ORPHA:98912, very rare)
- SCN9A: neuropathy, hereditary sensory and autonomic, type 2A (OMIM:201300); Primary erythromelalgia (ORPHA:90026, very frequent)
- MPV17: mitochondrial DNA depletion syndrome 6 (hepatocerebral type) (OMIM:256810, 8/29)
- SUCLA2 (succinate-CoA ligase ADP-forming subunit beta): mitochondrial DNA depletion syndrome, encephalomyopathic form with methylmalonic aciduria (OMIM:612073)
- PNPLA6 (patatin like domain 6, lysophospholipase): Trichomegaly-retina pigmentary degeneration-dwarfism syndrome (ORPHA:3363, frequent); Laurence-Moon syndrome (OMIM:245800, 3/4)
- PEX7 (peroxisomal biogenesis factor 7): Adult Refsum disease (ORPHA:773, very frequent)
- NIPBL: Cornelia de Lange syndrome (ORPHA:199, occasional)
- SCP2: sterol carrier protein 2 deficiency (OMIM:613724, 1/1)
- TK2 (thymidine kinase 2): Autosomal recessive progressive external ophthalmoplegia (ORPHA:254886, frequent)
- HSPB8: myopathy, myofibrillar, 13, with rimmed vacuoles (OMIM:621078, 1/1)
- TRMT5: combined oxidative phosphorylation defect type 26 (OMIM:616539, 1/2)
- WNK1: neuropathy, hereditary sensory and autonomic, type 2A (OMIM:201300)
- PPOX: variegate porphyria (OMIM:176200)
- RFC4: Morimoto-Ryu-Malicdan neuromuscular syndrome (OMIM:621010, 2/2)
- RETREG1: neuropathy, hereditary sensory and autonomic, type 2A (OMIM:201300)
- MT-TS2: MELAS (ORPHA:550, frequent)
- HLA-DPB1: Granulomatosis with polyangiitis (ORPHA:900, frequent)
- SLC5A7: neuronopathy, distal hereditary motor, type 7A (OMIM:158580)
- MT-CO3 (mitochondrially encoded cytochrome c oxidase III): Leber hereditary optic neuropathy (ORPHA:104, occasional); MELAS (ORPHA:550, frequent)
- ELP1: Familial dysautonomia (ORPHA:1764, very frequent)
- PEX5: rhizomelic chondrodysplasia punctata type 5 (OMIM:616716, 4/4)
- RAD21: Cornelia de Lange syndrome (ORPHA:199, occasional)
- ERCC6: Cockayne syndrome type 3 (ORPHA:90324, frequent); De Sanctis-Cacchione syndrome (OMIM:278800, 1/2); COFS syndrome (ORPHA:1466, occasional)
- SLC52A3: Brown-Vialetto-van Laere syndrome 1 (OMIM:211530, 1/9)
- KIF1B: Charcot-Marie-Tooth disease type 2A1 (OMIM:118210)
- ATP5PO: Isolated ATP synthase deficiency (ORPHA:254913, frequent)
- SMC1A: Cornelia de Lange syndrome (ORPHA:199, occasional)
- CD4: Whipple disease (ORPHA:3452, occasional)
- PRTN3: Granulomatosis with polyangiitis (ORPHA:900, frequent)
- FLNC: Muscle filaminopathy (ORPHA:171445, occasional)
- GALC: Late-infantile/juvenile Krabbe disease (ORPHA:206443, frequent); Adult Krabbe disease (ORPHA:206448, occasional); Infantile Krabbe disease (ORPHA:206436, frequent)
- GJB2: KID syndrome (ORPHA:477, very rare)
- MT-ND2: Leber hereditary optic neuropathy (ORPHA:104, occasional)
- SCN11A: Primary erythromelalgia (ORPHA:90026, very frequent)
- TXN2: combined oxidative phosphorylation deficiency 29 (OMIM:616811)
- RAB3GAP2 (RAB3 GTPase activating non-catalytic protein subunit 2): Micro syndrome (ORPHA:2510, occasional)
- GTPBP2: Jaberi-Elahi syndrome (OMIM:617988, 2/2)
- PLA2G6: PLA2G6-related neurodegeneration, infantile-onset (ORPHA:35069, frequent)
- ZFR: Autosomal recessive spastic paraplegia type 71 (ORPHA:401840, frequent)
- LRPPRC (leucine rich pentatricopeptide repeat containing): Congenital lactic acidosis, Saguenay-Lac-Saint-Jean type (ORPHA:70472, frequent)
- RRM1: Autosomal recessive progressive external ophthalmoplegia (ORPHA:254886, frequent)
- PEX6: Deafness-enamel hypoplasia-nail defects syndrome (ORPHA:3220, occasional)
- ACER3: alkaline ceramidase 3 deficiency (OMIM:617762, 2/2)
- TIMM8A: Mohr-Tranebjaerg syndrome (ORPHA:52368, occasional)
- AP5Z1: hereditary spastic paraplegia 48 (OMIM:613647); Autosomal recessive spastic paraplegia type 48 (ORPHA:306511, occasional)
- NAGA: Alpha-N-acetylgalactosaminidase deficiency type 2 (ORPHA:79280, frequent); Alpha-N-acetylgalactosaminidase deficiency type 1 (ORPHA:79279, occasional)
- SLC5A6: neurodegeneration, infantile-onset, biotin-responsive (OMIM:618973)
- SEPTIN9: amyotrophic neuralgia (OMIM:162100); Neuralgic amyotrophy (ORPHA:2901, occasional)
- EGR2: Charcot-Marie-Tooth disease type 1D (OMIM:607678, 3/3); Charcot-Marie-Tooth disease type 4E (OMIM:605253)
- DDB2: Xeroderma pigmentosum (ORPHA:910, occasional)
- DPM1: DPM1-CDG (ORPHA:79322, occasional)
- STX11: Familial hemophagocytic lymphohistiocytosis (ORPHA:540, occasional)
- MT-ATP8: Isolated ATP synthase deficiency (ORPHA:254913, frequent)
- BTNL2 (butyrophilin like 2): Sarcoidosis (ORPHA:797, occasional)
- FMR1: Fragile X-associated tremor/ataxia syndrome (ORPHA:93256, frequent); fragile X-associated tremor/ataxia syndrome (OMIM:300623)
- PTPN22: Giant cell arteritis (ORPHA:397, occasional); Granulomatosis with polyangiitis (ORPHA:900, frequent)
- MT-TQ: MELAS (ORPHA:550, frequent)
- CCND1: Multiple myeloma (ORPHA:29073, occasional)
- PRF1: Familial hemophagocytic lymphohistiocytosis (ORPHA:540, occasional)
- SOX10: Peripheral demyelinating neuropathy-central dysmyelinating leukodystrophy-Waardenburg syndrome-Hirschsprung disease (ORPHA:163746, very frequent)
- NDUFS2: Leber hereditary optic neuropathy (ORPHA:104, occasional)
- P4HA2: Giant cell arteritis (ORPHA:397, occasional)
- GARS1: neuronopathy, distal hereditary motor, type 5A (OMIM:600794)
- TNXB: Classical-like Ehlers-Danlos syndrome type 1 (ORPHA:230839, frequent)
- CARS1: Trichothiodystrophy (ORPHA:33364, occasional)
- MT-CYB (mitochondrially encoded cytochrome b): Leber hereditary optic neuropathy (ORPHA:104, occasional)
- RNF113A: Trichothiodystrophy (ORPHA:33364, occasional)
- AGXT: primary hyperoxaluria type 1 (OMIM:259900)
- MFF: encephalopathy due to defective mitochondrial and peroxisomal fission 2 (OMIM:617086)
- DSTYK: hereditary spastic paraplegia 23 (OMIM:270750, 1/4)
- PHYH: Adult Refsum disease (ORPHA:773, very frequent)
- FBN1: Stiff skin syndrome (ORPHA:2833, occasional); stiff skin syndrome (OMIM:184900, 2/8)
- MT-TH: MELAS (ORPHA:550, frequent)
- SLC30A10: Cirrhosis-dystonia-polycythemia-hypermanganesemia syndrome (ORPHA:309854, frequent)
- HSPB1 (heat shock protein family B (small) member 1): neuronopathy, distal hereditary motor, type 2B (OMIM:608634)
- PMM2: PMM2-CDG (ORPHA:79318, occasional)
- POLG: Recessive mitochondrial ataxia syndrome (ORPHA:94125, frequent); Mitochondrial neurogastrointestinal encephalomyopathy (ORPHA:298, frequent); Autosomal dominant progressive external ophthalmoplegia (ORPHA:254892, occasional); 2 more
- ATXN1: Spinocerebellar ataxia type 1 (ORPHA:98755, very frequent); spinocerebellar ataxia type 1 (OMIM:164400)
- LYST: Chédiak-Higashi syndrome (ORPHA:167, occasional); Attenuated Chédiak-Higashi syndrome (ORPHA:352723, very frequent)
- AIFM1: Severe X-linked mitochondrial encephalomyopathy (ORPHA:238329, very frequent)
- PDK3: Charcot-Marie-Tooth disease X-linked dominant 6 (OMIM:300905)
- SLC46A1: hereditary folate malabsorption (OMIM:229050); Hereditary folate malabsorption (ORPHA:90045, frequent)
- ATP5MK: Isolated ATP synthase deficiency (ORPHA:254913, frequent)
- STXBP2: Familial hemophagocytic lymphohistiocytosis (ORPHA:540, occasional)
- ERCC4: Xeroderma pigmentosum (ORPHA:910, occasional)
- TTR: amyloidosis, hereditary systemic 1 (OMIM:105210); ATTRV122I amyloidosis (ORPHA:85451, very rare); carpal tunnel syndrome 1 (OMIM:115430)
- ELOVL5: Spinocerebellar ataxia type 38 (ORPHA:423296, frequent)
- NARS2: DEND syndrome (ORPHA:79134, occasional)
- ALDH4A1: Hyperprolinemia type 2 (ORPHA:79101, occasional)
- INSR: Rabson-Mendenhall syndrome (ORPHA:769, occasional)
- ATP6V1B2: DOORS syndrome (ORPHA:79500, occasional)
- PRKAR1A: Acrodysostosis (ORPHA:950, frequent)
- MT-TW (mitochondrially encoded tRNA tryptophan): MELAS (ORPHA:550, frequent)
- MT-TL1: MELAS (ORPHA:550, frequent)
- C19orf12: hereditary spastic paraplegia 43 (OMIM:615043, 4/4)
- EEFSEC: neurodevelopmental disorder with progressive spasticity and brain abnormalities (OMIM:621102, 1/1)
- SAA1: AA amyloidosis (ORPHA:85445, occasional)
- EMILIN1: neuronopathy, distal hereditary motor, autosomal dominant 10 (OMIM:620080, 1/3)
- MGAT2: MGAT2-CDG (ORPHA:79329)
- MYOT: Distal myotilinopathy (ORPHA:98911, very frequent)
- HFE: Symptomatic form of HFE-related hemochromatosis (ORPHA:465508, occasional)
- HSPB3: neuronopathy, distal hereditary motor, type 2C (OMIM:613376)
- POLR3B: leukodystrophy, hypomyelinating, 7, with or without oligodontia and/or hypogonadotropic hypogonadism (OMIM:607694, occasional)
- SMC3: Cornelia de Lange syndrome (ORPHA:199, occasional)
- DBR1: Trichothiodystrophy (ORPHA:33364, occasional)
- CISD2: Wolfram syndrome (ORPHA:3463, occasional)
- ATL1: Autosomal dominant spastic paraplegia type 3 (ORPHA:100984, occasional); neuropathy, hereditary sensory, type 1D (OMIM:613708)
- PMP22: Charcot-Marie-Tooth disease type 1A (OMIM:118220); hereditary neuropathy with liability to pressure palsies (OMIM:162500); Hereditary neuropathy with liability to pressure palsies (ORPHA:640, very frequent)
- CTLA4 (cytotoxic T-lymphocyte associated protein 4): Granulomatosis with polyangiitis (ORPHA:900, frequent); Sézary syndrome (ORPHA:3162, occasional)
- RRM2B: Mitochondrial neurogastrointestinal encephalomyopathy (ORPHA:298, frequent); Autosomal dominant progressive external ophthalmoplegia (ORPHA:254892, occasional)
- DNAJC30: Leber hereditary optic neuropathy (ORPHA:104, occasional)
- IARS2: Cataract-growth hormone deficiency-sensory neuropathy-sensorineural hearing loss-skeletal dysplasia syndrome (ORPHA:436174, very frequent); cataract-growth hormone deficiency-sensory neuropathy-sensorineural hearing loss-skeletal dysplasia syndrome (OMIM:616007, 1/1); Leigh syndrome (ORPHA:506, occasional)
- ERCC1: COFS syndrome (ORPHA:1466, occasional)
- DNMT1: Autosomal dominant cerebellar ataxia-deafness-narcolepsy syndrome (ORPHA:314404, occasional)
- HK1: Charcot-Marie-Tooth disease type 4G (OMIM:605285)
- AR: Kennedy disease (OMIM:313200)
- MT-CO1: Leber hereditary optic neuropathy (ORPHA:104, occasional); MELAS (ORPHA:550, frequent)
- PMPCA: Autosomal recessive cerebelloparenchymal disorder type 3 (ORPHA:1170, occasional)
- MPLKIP: Trichothiodystrophy (ORPHA:33364, occasional)
- HADH: Hyperinsulinism due to short chain 3-hydroxylacyl-CoA dehydrogenase deficiency (ORPHA:71212, occasional)
- NGLY1: congenital disorder of deglycosylation 1 (OMIM:615273, 2/3)
- TTPA: Ataxia with vitamin E deficiency (ORPHA:96, very frequent)
- ABCC8: DEND syndrome (ORPHA:79134, occasional)
- DNASE1L3: Hypocomplementemic urticarial vasculitis (ORPHA:36412, occasional)
- NF2: NF2-related schwannomatosis (OMIM:101000, 3/100)
- ADAT3: Intellectual disability-strabismus syndrome (ORPHA:363528, very rare)
- GDAP1: Charcot-Marie-Tooth disease recessive intermediate A (OMIM:608340, 2/2)
- MPZ: Charcot-Marie-Tooth disease type 1B (OMIM:118200)
- HADHA: Mitochondrial trifunctional protein deficiency (ORPHA:746, frequent); mitochondrial trifunctional protein deficiency 1 (OMIM:609015, 11/14); Long chain 3-hydroxyacyl-CoA dehydrogenase deficiency (ORPHA:5, frequent)
- SLC12A6 (solute carrier family 12 member 6): agenesis of the corpus callosum with peripheral neuropathy (OMIM:218000, 2/3)

Genes in whose patients this phenotype was looked for and not seen (10):
- TBCB : neurodevelopmental disorder with behavioral abnormalities and childhood-onset spastic paraplegia (OMIM:621382, 0/2)
- FGA (fibrinogen alpha chain): familial visceral amyloidosis (OMIM:105200, 0/3)
- LYZ (lysozyme): hereditary systemic amyloidosis 5 (OMIM:620658, 0/1)
- TEFM (transcription elongation factor, mitochondrial): combined oxidative phosphorylation deficiency 58 (OMIM:620451, 0/7)
- EPG5 (ectopic P-granules 5 autophagy tethering factor): neurodevelopmental disorder with parkinsonism or other movement abnormalities (OMIM:621506, 0/10)
- AP1B1 : ichthyosiform erythroderma, corneal involvement, and hearing loss (OMIM:242150, 0/3)
- DST : congenital myopathy 29 (OMIM:621510, 0/13)
- ITPR1 (inositol 1,4,5-trisphosphate receptor type 1): spinocerebellar ataxia type 29 (OMIM:117360, 0/8); aniridia-cerebellar ataxia-intellectual disability syndrome (OMIM:206700, 0/3)
- BORCS8 (BLOC-1 related complex subunit 8): neurodegeneration, infantile-onset, with optic atrophy and brain abnormalities (OMIM:620987, 0/3)
- RNU6ATAC : Mendez-Johnson immunoneurologic syndrome (OMIM:621585, 0/1)

Further genes annotated to more specific terms (234):
CLP1, ALDH18A1, PLP1, IFIH1, HYCC1, AAAS, COX20, UQCRC1, SPTBN4, ARHGAP19, MORC2, RNASEH2C, ATP11A, COA8, BUD13, KIF5A, PLOD1, DMD, GPR101, ERBB2, PEX12, COX18, BRAF, TRPV4, MME,
SERPING1, TMEM70, SLC25A19, CTSD, SPG7, PLAAT3, PDX1, PPP2R2B, MAP2K1, XRCC4, RTN2, CYP2U1, GNB2, PI4K2A, MRE11, GRM1, RAB32, KCNK9, TBCB, MICU1, MAP2K2, COA7, IBA57, CAPRIN1, DGUOK,
DHX16, PIK3R5, VRK1, SELENOI, NEFH, VPS13A, CTDP1, DHX9, ELOVL4, PIEZO2, MT-TE, RYR1, ACO2, TGFB1, ADAMTSL2, DEGS1, DHH, MANBA, KLHL9, ATXN10, EXOSC9, ARSI, RCC1, AMACR, KLC2,
VWA1, LTBP3, SPG11, IGHMBP2, DST, SYNE1, FDX2, PTCRA, GSN, MT-TV, LMNA, B2M, NDRG1, TBCD, CACNA1A, LAMA2, UCHL1, KPNA3, SH3TC2, CRAT, TBCE, RPIA, PPIB, PIGB, TRAPPC11,
GJC2, KRAS, GAN, FDXR, HINT1, CA2, TREX1, ARSB, ASCC1, SAMD9L, ATP7B, SLC52A2, GNAS, DDHD1, KARS1, PLD3, NRCAM, VCP, GET4, AIP, CPSF3, SETX, NEUROG1, SCARB2, COASY,
RNF170, WDR48, COQ7, KRT5, PRICKLE1, LITAF, AMPD2, ZFYVE26, BSCL2, VPS13D, HLA-DQA1, MOGS, RNU4-2, MTMR14, SHMT2, ERLIN2, DNM2, FBLN5, ARL6IP1, FAH, RNF220, SPTLC2, GCK, DCAF8, GBA2,
NAGS, CYP7B1, VPS41, EXOSC3, SLC25A46, MT-ND3, GBA1, AGTPBP1, ATL3, MCM3AP, ATAD3A, EXOSC8, WARS1, GNPTAB, XRCC1, DNM1L, ZFHX3, GLE1, SPTLC1, PLXNA1, FXN, RPS6KC1, ATP13A2, IFRD1, KRT14,
DKK1, KLC4, ATP1A3, PTRH2, PNPT1, RNF168, PSMC3, BIN1, COG8, ALS2, PTRHD1, HEXB, RNU6ATAC, XK, EDNRB, SAMHD1, LSM11, ABCA1, ATP1A1, NEMF, STAT3, AHCY, ACOX1, FLVCR1, GMPPA,
TRIM2, TRIP4, INS, RNASEH2A, ARSA, KCNJ10, REPS1, TUBB3, UBA1, FUCA1, FLRT1, PEX11B, CLCN6, CD59, HLA-DQB1, ABHD12, COQ4, HNRNPA2B1, RNASEH2B, B4GALNT1, IDUA, HNRNPA1, SPTBN1, NF1, FGF14,
PEX10, COA3, ADAR, HSD17B4, COMP, PDYN, MYF6, BCKDK, CLCF1
